Relations of Homo sapiens ADH6 in curated interaction databases, through Pathway Commons

ADH6 interacts with ANKRD17 (BioGRID) [PMID 21988832]; ARRB1 (IntAct/BioGRID) [PMID 21988832]; DCAF15 (BioGRID) [PMID 31452512]; HNF1A (BIND) [PMID 14988562]; HNF4A (BIND) [PMID 14988562]; KRAS (IntAct/BioGRID) [PMID 21988832]; PLEC (IntAct/BioGRID) [PMID 30021884]; RASSF5 (IntAct/BioGRID) [PMID 21988832]; RPAIN (IntAct/BioGRID) [PMID 21988832]; RPS29 (IntAct/BioGRID) [PMID 21988832]; RSL1D1 (IntAct/BioGRID) [PMID 21988832]; TNIP1 (IntAct/BioGRID) [PMID 21988832]; ZRANB1 (BioGRID) [PMID 35944360].